Ocrl
Mus musculus, miEAA, miRTarBase mature

microRNAs (9):
mmu-miR-758-3p, mmu-miR-344d-3p, mmu-miR-362-5p, mmu-miR-129-5p, mmu-miR-410-3p, mmu-miR-9-5p, mmu-miR-34b-5p, mmu-miR-344e-3p, mmu-miR-669n
